Organism: Macaca mulatta
Source: Gene Ontology annotations
Aspect: cellular component
Evidence codes: IBA biological aspect of ancestor; IEA electronic annotation

Genes annotated directly (5):
- BCL10 (BCL10 immune signaling adaptor): part of, IBA; IEA
- CARD11 (caspase recruitment domain family member 11): part of, IEA
- CARD14 (caspase recruitment domain family member 14): part of, IEA
- CARD9 (caspase recruitment domain family member 9): part of, IBA; IEA
- MALT1 (MALT1 paracaspase): part of, IEA

GO term: CBM complex
A protein complex comprising Bcl10, MALT1 and a CARD domain-containing protein (CARD9, CARD10 or CARD11); plays a role in signal transduction during NF-kappaB activation.
Identifier: GO:0032449
Synonyms: CARMA1-BCL10-Malt1 complex
Parent terms: is a intracellular protein-containing complex
